PD011871
Homo sapiens, Probes & Drugs

Targets (4):
- CYP1A2 (cytochrome P450 family 1 subfamily A member 2): biochemical pActivity 6.4
- CYP2C9 (cytochrome P450 family 2 subfamily C member 9): biochemical pActivity 5.4
- CYP2D6 (cytochrome P450 family 2 subfamily D member 6 (gene/pseudogene)): biochemical pActivity 5.4
- LEF: biochemical pActivity 5.3
